Set: xpc complex
Species: Homo sapiens
Database: Harmonizome dataset COMPARTMENTS Text-mining Protein Localization Evidence Scores
Description: A nucleotide-excision repair complex that is involved in damage sensing during global genome nucleotide excision repair (GG-NER). It is part of the pre-incision (or initial recognition) complex bound to sites of DNA damage. In human, it is composed of XPC, RAD23B and CETN2. (Gene Ontology, GO_0071942)
Set type: cellular component
Association: protein-cellular component associations from automated text-mining of biomedical literature
Measurement: association by text-mining

Genes (8):
- XPC (XPC complex subunit, DNA damage recognition and repair factor)
- CETN2 (centrin 2)
- RAD23B (RAD23 nucleotide excision repair protein B)
- TDG (thymine DNA glycosylase)
- DDB1 (damage specific DNA binding protein 1)
- XPA (XPA, DNA damage recognition and repair factor)
- SMUG1 (single-strand-selective monofunctional uracil-DNA glycosylase 1)
- ERCC2 (ERCC excision repair 2, TFIIH core complex helicase subunit)
